Organism: Homo sapiens
Source: Enrichr library Virus-Host PPI P-HIPSTer 2020
Set type: human proteins that interact, or are predicted to interact, with a virus or viral protein
Resource: http://phipster.org/

Genes (20):
- YWHAZ (tyrosine 3-monooxygenase/tryptophan 5-monooxygenase activation protein zeta)
- YWHAG (tyrosine 3-monooxygenase/tryptophan 5-monooxygenase activation protein gamma)
- SRC (SRC proto-oncogene, non-receptor tyrosine kinase)
- ATM (ATM serine/threonine kinase)
- HSP90AA1 (heat shock protein 90 alpha family class A member 1)
- YWHAH (tyrosine 3-monooxygenase/tryptophan 5-monooxygenase activation protein eta)
- GRB2 (growth factor receptor bound protein 2)
- VCP (valosin containing protein)
- SFN (stratifin)
- STAT1 (signal transducer and activator of transcription 1)
- ELAVL1 (ELAV like RNA binding protein 1)
- MDM2 (MDM2 proto-oncogene)
- BRCA1 (BRCA1 DNA repair associated)
- APP (amyloid beta precursor protein)
- YWHAB (tyrosine 3-monooxygenase/tryptophan 5-monooxygenase activation protein beta)
- CSNK2A1 (casein kinase 2 alpha 1)
- CDK2 (cyclin dependent kinase 2)
- STAT3 (signal transducer and activator of transcription 3)
- YWHAQ (tyrosine 3-monooxygenase/tryptophan 5-monooxygenase activation protein theta)
- YWHAE (tyrosine 3-monooxygenase/tryptophan 5-monooxygenase activation protein epsilon)

Gene set: Adeno-associated virus - 2 Rep 68 protein
